Organism: Homo sapiens
Source: Harmonizome dataset CCLE Cell Line Gene Mutation Profiles
Set type: cell line
Association: gene-cell line associations by mutation of gene in cell line
Measurement: gene mutation by hybrid capture sequencing

Genes (92):
AAK1 ADAM17 ADAM28 ADGRG4 AKAP12 AKAP9 ALPK1 ALPK2 ATP13A5 CACNB2 CASP4 CDK11B CDK8 CEP43 CHD9 CLTCL1 CREBBP CXCL12 CYP3A4 DACH1 DAPK1 DCLK1 DPYD EP300 EPHA6
EPS15 EXT1 FASN FLI1 FN1 GPC3 GRIA3 GUCY2C HIF1A HSP90B1 ICAM1 IL2RA ILK ITGB1 LATS1 LETM2 LRRC7 MAF MAML2 MAML3 MAP2K6 MAP3K1 MAP3K14 MAP3K21 MAP3K5
MAPK14 MECOM MSH3 MSH5 MTMR11 NAV3 NCAM1 NCOA3 NF1 NFIA NOTCH4 NPR1 NR1H2 PDK4 PGR PIK3C2G PKHD1 PKN2 PORCN PRKDC PTPN1 PTPRT RAP1GDS1 RECQL4 RGL4
RPS6KA5 SIK3 SORL1 STK31 TCF12 TCF21 TEC TLK1 TMEM123 TMEM200A TNFRSF13B TP63 TTBK2 UNC13C URB2 VDAC1 VEGFC

Set: BV173
